# combined oxidative phosphorylation deficiency 28

Organism: Rattus norvegicus
Source: Rat Genome Database disease ontology annotations
Evidence codes: ISO sequence orthology

A combined oxidative phosphorylation deficiency that has material basis in homozygous or compound heterozygous mutation in the SLC25A26 gene on chromosome 3p14.1.

Genes annotated directly (1):
- Slc25a26 (solute carrier family 25 member 26): ISO from OMIM; ISO from ClinVar PMID:17576681

Identifier: DOID:0111470
Synonyms: COXPD28; neonatal severe cardiopulmonary failure due to mitochondrial methylation defect
Parent terms: is a autosomal recessive disease; is a combined oxidative phosphorylation deficiency
